Organism: Homo sapiens
Source: Harmonizome dataset PANTHER Pathways
Set type: pathway
Association: protein-pathway associations from curated pathways
Measurement: association by literature curation

Genes (29):
ATF1 DUSP10 EIF4E ELK1 GADD45A HSPB1 IL1R1 MAP2K4 MAP2K6 MAP3K10 MAP3K4 MAP3K5 MAP3K7 MAPK11 MAPK12 MAPK13 MAPK14 MAPKAPK2 MAPKAPK3 MEF2C MEF2D MKNK1 MKNK2 RPS6KA4 RPS6KA5
SRF TAB1 TAB2 TRAF6

Gene list: p38 MAPK pathway
Link: http://www.pantherdb.org/pathway/pathDetail.do?clsAccession=P05918
